abnormal vomeronasal organ morphology
Mus musculus, Mouse Genome Informatics, Mammalian Phenotype annotations of single-gene genotypes

any structural anomaly of the tubular, crescent-sensory organ with a luminal epithelium that contains chemosensitive receptor cells with microvilli that are thought to detect pheromones and transmit signals to the remainder of the accessory olfactory system; the organ lies at the base the nasal cavity and is split into two, separated by the nasal septum

Identifier: MP:0002243
Synonyms: abnormal Jacobson organ morphology; abnormal Jacobson's organ morphology; abnormal organon vomeronasale morphology; abnormal organum vomeronasale morphology; abnormal VNO morphology
Parent terms: is a abnormal somatic sensory system morphology; is a abnormal nasal septum morphology
Child terms with annotated genes: abnormal vomeronasal sensory neuron morphology (5); absent vomeronasal organ (6); small vomeronasal organ (3)

Genes whose perturbation gives this phenotype (15):
- Otx2 (orthodenticle homeobox 2): Otx2<tm1Sia>/Otx2<+> PMID:7590242
- Vmn2r1 (vomeronasal 2, receptor 1): Vmn2r1<tm1Mom>/Vmn2r1<tm1Mom> PMID:29465786; Vmn2r1<tm2Mom>/Vmn2r1<tm2Mom> PMID:29465786
- Vmn2r116 (vomeronasal 2, receptor 116): Vmn2r116<tm1.1Ktou>/Vmn2r116<tm1.1Ktou> PMID:30367054
- Fezf2 (Fez family zinc finger 2): Fezf2<tm1Skm>/Fezf2<tm1Skm> PMID:21452247
- Trp73 (transformation related protein 73): Trp73<tm1Fmc>/Trp73<tm1Fmc> PMID:10716451; Trp73<tm1(cre)Agof>/Trp73<tm1(cre)Agof> PMID:19805388
- Disp1 (dispatched RND transporter family member 1): Disp1<tm1Amc>/Disp1<tm1Amc> PMID:15269168
- Tmem107 (transmembrane protein 107): Tmem107<tm1Lex>/Tmem107<tm1Lex> PMID:28954202
- Psph (phosphoserine phosphatase): Psph<tm1a(EUCOMM)Hmgu>/Psph<tm1a(EUCOMM)Hmgu>
- Sh3pxd2a (SH3 and PX domains 2A): Sh3pxd2a<tm1b(EUCOMM)Wtsi>/Sh3pxd2a<tm1b(EUCOMM)Wtsi>
- Morc2a (microrchidia 2A): Morc2a<em1(IMPC)Wtsi>/Morc2a<em1(IMPC)Wtsi>
- Vmn2r117 (vomeronasal 2, receptor 117): Vmn2r117<em1Ktou>/Vmn2r117<em1Ktou> PMID:30367054
- Vmn2r81 (vomeronasal 2, receptor 81): Vmn2r81<tm4Mom>/Vmn2r81<tm4Mom> PMID:21112400
- Ift27 (intraflagellar transport 27): Ift27<tm1b(EUCOMM)Hmgu>/Ift27<tm1b(EUCOMM)Hmgu> PMID:25446516
- Trpc2 (transient receptor potential cation channel, subfamily C, member 2): Trpc2<tm1Dlc>/Trpc2<tm1Dlc> PMID:11823606
- Etv5 (ets variant 5): Etv5<tm1Kmm>/Etv5<tm1Kmm> PMID:18032421

Further genes annotated to more specific terms (7):
Dlx5, Gas1, Gng8, Hesx1, Kirrel3, Nrp2, Six1
